# Meningitis

Organism: Homo sapiens
Source: Enrichr library DisGeNET
Set type: genes associated with a disease
Resource: https://www.disgenet.org

Genes (90):
RAG2 HLA-A C8A TIMP1 KLRC4 TNFRSF13B FCGR2A TNFRSF13C IL6 MBL2 C4A BTK IL23R CCL2 IL12A-AS1 VANGL1 CADM1 TIPARP ICAM1 CXCL8 FAS GYPA CR2 CD47 IGFBP2
FN1 THBS1 TGFB1 CRP ST11 UBAC2 HCN1 MEFV OAS3 HLA-G STAT4 CXCL1 MYRF BPI IL1RN SH2D1A OGG1 IFNG FCGR1A RAC1 CYBB CFH IL12A FST RNASE1
TNF CAMP PRF1 CCR1 MMP9 GYPB CARD9 NLRP3 TLR4 TNFSF10 C8B FLNA NLRC4 JAK3 MYD88 IL10 TLR2 CHI3L1 CSF2 XIAP SERPINE1 IGLL1 GYPE HSP90B1 IFNL3
FCGR3A TLR9 CD248 KLK3 HCN2 ERAP1 LAMC2 OAS2 C4B HLA-B MDK PARP1 ICOS CD19 RAG1
